Gene set: H3K27me3 G1E mm9
Species: Mus musculus
Database: Enrichr library ENCODE Histone Modifications 2015
Set type: genes marked by a histone modification in a cell type, from ChIP-seq
Resource: http://genome.ucsc.edu/ENCODE/downloads.html

Genes (2568):
0610040F04Rik, 1110028F18Rik, 1110032F04Rik, 1600002D24Rik, 1600019K03Rik, 1700001J03Rik, 1700001K23Rik, 1700003M07Rik, 1700006H21Rik, 1700009J07Rik, 1700011L22Rik, 1700012B09Rik, 1700013D24Rik, 1700018B08Rik, 1700019G24Rik, 1700025N23Rik, 1700026D11Rik, 1700027F09Rik, 1700028K03Rik, 1700031M16Rik, 1700031P21Rik, 1700041C23Rik, 1700045H11Rik, 1700047G03Rik, 1700051A21Rik,
1700057H15Rik, 1700060C20Rik, 1700063O14Rik, 1700065J11Rik, 1700066B17Rik, 1700125H03Rik, 1810008I18Rik, 2010106C02Rik, 2310005A03Rik, 2310030G06Rik, 2310043O21Rik, 2310069B03Rik, 2310069G16Rik, 2410017I17Rik, 2510009E07Rik, 2610035F20Rik, 2610528J11Rik, 2700070H01Rik, 2810021J22Rik, 2810442N19Rik, 2900005J15Rik, 3010001F23Rik, 3930402G23Rik, 4833422C13Rik, 4833427F10Rik,
4921509C19Rik, 4930405J17Rik, 4930406D18Rik, 4930425O10Rik, 4930433N12Rik, 4930442J19Rik, 4930444P10Rik, 4930447C04Rik, 4930455B14Rik, 4930474N09Rik, 4930481A15Rik, 4930483K19Rik, 4930483O08Rik, 4930486F22Rik, 4930488B22Rik, 4930500L23Rik, 4930519D14Rik, 4930522H14Rik, 4930524O05Rik, 4930527F14Rik, 4930543E12Rik, 4930544M13Rik, 4930547E08Rik, 4930550C14Rik, 4930556J02Rik,
4930556M19Rik, 4930557J02Rik, 4930558K02Rik, 4930563M21Rik, 4931408D14Rik, 4932416K20Rik, 4933401D09Rik, 4933402D24Rik, 4933407G14Rik, 4933413J09Rik, 4933417D19Rik, 4933431E20Rik, 4933436E23Rik, 5730409E04Rik, 5830428M24Rik, 6330409D20Rik, 6530411M01Rik, 8030423F21Rik, 8030443G20Rik, 9130008F23Rik, 9430069I07Rik, 9530036O11Rik, 9530059O14Rik, 9830166K06Rik, a,
A1cf, A230001M10Rik, A230070E04Rik, A330032B11Rik, A330040F15Rik, A3galt2, A430093F15Rik, A530013C23Rik, A530016L24Rik, A630019I02Rik, A630076J17Rik, A630089N07Rik, A730043L09Rik, A730085K08Rik, A830018L16Rik, A830052D11Rik, A930003O13Rik, AA474331, AA619741, AB099516, Abca16, Abcb11, Abcb1a, Abcb1b, Abcb9,
Abcg5, Abcg8, Abhd14b, Abhd16b, Abhd6, Ablim2, Ablim3, Abr, Abtb2, Acacb, Ace, Ache, Ccr9, Acot12, Acot3, Acot4, Acoxl, Acp7, Acsbg1, Acsf2, Acsm3, Actc1, Actg2, Actn2, Acvr2a,
Ada, Adad1, Adam19, Adam22, Adam23, Adam3, Adam5, Adamts13, Adamts15, Adamtsl1, Adarb1, Adarb2, Adcy4, Adcy8, Adcyap1r1, Adgrg2, Adgrg3, Adgrg6, Adgrv1, Adipoq, Adm, Adm2, Adprhl1, AF366264, Agbl3,
Ago4, Agtr1a, Agtr1b, Ahsg, AI115009, AI182371, AI197445, AI314831, AI593442, Prg3, Aire, Airn, AK129341, Ak4, Ak7, Akap12, Akap13, Akap19, Akap3, Akip1, Aknad1, Akr1c18, Aldh1a2, Aldh1a3, Aldh1l1,
Aldh2, Aldh3a1, Aldh5a1, Alkal1, Alox5, Alpk1, Als2cl, Altre, Alx4, Amer3, Amotl1, Amotl2, Amph, Angpt1, Angpt4, Angptl4, Ankar, Ankdd1b, Ankrd1, Ankrd13d, Ankrd44, Ankrd45, Ankrd53, Ankrd6, Ankrd68,
Anks4b, Ano10, Anxa4, Dao, Aoc1l1, Aoc1l3, Aox4, Ap1s3, Ap2a2, Apcdd1, Apela, Aph1c, Apln, Aplnr, Apoa2, Apobec2, Apobec3, Apobec4, Apoc3, Apol7a, Apol7d, Apol9a, Apol9b, Aqp2, Areg,
Arg1, Arhgap26, Arhgap29, Arhgap31, Arhgap33os, Arhgef10l, Arhgef19, Arhgef2, Arhgef28, Arhgef37, Arhgef40, Arhgef5, Arhgef7, Arl10, Arl11, Arl4c, Armc3, Armcx4, Arsb, Arsi, Art1, Arxes1, As3mt, Asap3, Asb13,
Asb4, Bnc1, Asic3, Ass1, Asz1, Atf3, Atg16l2, Atoh1, Atp13a4, Atp1b1, Atp4a, Atp6v0a4, Atp6v0e2, Atp6v1c2, Atp8b2, Atpaf1, AU015836, AU021092, Avpr2, AW112010, AY761184, AY761185, B020004C17Rik, B020018J22Rik, B230119M05Rik,
B230312C02Rik, B3gnt5, B3gnt6, B430010I23Rik, B4galnt3, B4galt4, Baalc, Bace1, Barx1, Barx2, Batf, Bbs5, BC016579, BC018242, BC024386, BC030476, BC048562, BC049352, BC051537, BC051628, BC089491, Bcam, Bcan, Bcar3, Bcas3os2,
Bcl2, Bcl6b, Bco1, Bco2, Bcorl1, Bdh1, Best1, Bhlhe23, Bhlhe40, Bicd1, Bin1, Blk, Bmal1, Bmp1, Bmp8a, Bmp8b, Bmyc, Boll, Bpifa5, Bpifa6, Bpifb1, Bpifb5, Brdt, Brsk1, Bspry,
Bst1, Bsx, Btc, Btg4, Btnl2, Btnl4, Btnl5-ps, Btnl6, Bvht, C1ql3, C1qtnf1, C1qtnf3, C1qtnf9, C2cd4b, C2cd4c, C2cd4d, C4bp-ps1, C5ar1, C87198, Ca11, Ca12, Ca14, Ca7, Cabp2, Cabp4,
Cachd1, Cacna1b, Cacna1g, Cacna2d4, Cacnb2, Cacnb4, Cacng1, Cadm4, Calb1, Calca, Calcr, Calhm2, Calhm6, Calm4, Calml4, Calr4, Caly, Camk1d, Camk2a, Camk2b, Camk4, Camkk2, Camp, Cap2, Capn12,
Capstert, Carinh, Carmil1, Carmil2, Casp8, Catsperg1, Cav2, Cavin1, Cblc, Cbs, Ccdc121, Ccdc125, Ccdc150, Ccdc158, Ccdc162, Ccdc175, Ccdc190, Ccdc3, Ccdc57, Ccdc73, Ccdc8, Ccdc81, Ccdc83, Ccdc89, Ccdc90b,
Ccer2, Cckbr, Ccl21b, Ccl3, Ccn2, Ccn4, Ccnd1, Ccno, Ccnq-ps2, Ccr7, Ccr8, Cct8l1, Cd109, Cd177, Cd180, Cd1d1, Cd1d2, Cd200r1, Cd207, Cd209f, Cd300lg, Cd302, Cd34, Cd38, Cd3e,
Cd40, Cd55b, Cd63, Cd74, Cd79a, Cd82, Cd83, Cd8a, Cda, Cdc14b, Cdc25b, Cdc50b, Cdcp1, Cdh2, Cdh20, Cdh3, Cdh6, Cdhr2, Cdk14, Cdk15, Cdk20, Cdyl, Ceacam-ps1, Cebpd, Cecr2,
Cela2a, Cenpb, Cerkl, Cers4, Cers5, Ces2a, Ces2c, Ces2e, Ces3a, Cfap100, Cfap161, Cfap206, Cfap20dc, Cfap263, Cfap43, Cfap44, Cfap45, Cfap69, Cfap74, Cfap91, Cfap95, Cfap97d1, Cfb, Cfc1, Cftr,
Cgref1, Ch25h, Chct1, Chdh, Chgb, Chmp4c, Chn1, Chrd, Chrdl1, Chrm1, Chrna1, Chrna4, Chrna9, Chrnb3, Chrnb4, Cib3, Cibar2, Ciita, Cimap1b, Cimap1d, Cimip5, Cisd3, Cited1, Ckb, Clca2,
Clcn4, Cldn11, Cldn14, Clec10a, Clec3b, Clec4f, Clec5a, Clgn, Clic6, Clip2, Clpsl2, Cmah, Cmklr2, CML3, Cndp1, Cnn1, Cnn2, Cnnm1, Cnot12, Ccr4, Cnrip1, Cntfr, Cntnap2, Cobl, Col12a1,
Col13a1, Col14a1, Col17a1, Col19a1, Col1a2, Col26a1, Col4a5, Col4a6, Col5a1, Col5a2, Col8a1, Colq, Copz2, Coro2b, Cox8c, Cpa1, Cpa6, Cpe, Cplx2, Cpne7, Cpsf4l, Cpt1c, Crabp1, Creb3l2, Creb3l3,
Creg2, Crtam, Cryaa, Cryba2, Cryga, Crygb, Crygc, Crygf, Csad, Csf2ra, Csf3, Csgalnact1, Csrp2, Ctf2, Cthrc1, Ctrcos, Ctsa, Cttnbp2, Cttnbp2nl, Ctxn2, Ctxnd1, Cux2, Cwh43, Cxcl1, Cxcl2,
Cxcr5, Cyfip2, Cpn1, Ahrr, Cyp1b1, Cyp26a1, Cyp27a1, Cyp2b10, Cyp2d12, Cyp2d34, Cyp2d37-ps, Cyp2f2, Cyp2r1, Cyp2t4, Cyp46a1, Cyp4f14, Cyp4f16, Cyp4f17, Cyp4f18, Cyp4f37, Cyp4f40, Cyp4x1, Cys1, Cysltr2, Cysrt1,
D030045P18Rik, D230030E09Rik, D630003M21Rik, D630023F18Rik, D630041G03Rik, D6Ertd527e, D730005E14Rik, D930020B18Rik, D930032P07Rik, Dapl1, Dbndd2, Dbt, Dcdc2a, Dclk2, Dcpp2, Dctd, Dcun1d4, Cr2, Defa38, Defb1, Defb11, Defb15, Defb19, Defb2, Defb22,
Defb26, Defb28, Defb29, Defb40, Defb42, Defb50, Degs1l, Degs2, Dema1, Dennd2d, Dennd5b, Dgka, Dhrs3, Dhrs7, Dhtkd1, Dio2, Dio3, Dip2a, Dipk1c, Dixdc1, Dkk1, Dlc1, Dlg3, Dlk1, Dll3,
Dlx1as, Dlx3, Dlx4, Dlx4os, Dmbx1, Dmc1, Dmrtb1, Dmrtc2, Dmxl2, Dnaaf11, Dnaaf3, Dnah11, Dnah7a, Dnah7b, Dnajb3, Dnase1l3, Dnm3, Dnm3os, Dnmbp, Dnmt1, Dnmt3b, Dock3, Dpep2, Dpep3, Dpf1,
Dpp4, Dpy19l2, Dpys, Dpysl5, Drc1, Dsc2, Dsc3, Dse, Dsp, Dst, Duox2, Duoxa2, Dusp14, Dusp22, Dusp4, Dusp8, Dusp9, Dync1i1, Dynll2, E030013I19Rik, E030030I06Rik, E130102H24Rik, E130201H02Rik, E230029C05Rik, E330013P04Rik,
E330034G19Rik, Ear14, Ear4, Ear6, Ebf1, Ebi3, Ece1, Echdc2, Ecrg4, Edaradd, Eddm3b, Ednra, Eef1a2, Efcab3, Efemp1, Efhb, Efhc1, Efnb1, Efnb2, Efr3b, Efs, Egflam, Egfr, Egr4, Lbp,
Eid1, Elac1, Elapor2, Eln, Elobl, Eml6, Enc1, Enox2, Enpp2, Entpd1, Entpd3, Hlf, Epb41l4a, Epdr1, Epha10, Epha2, Epha6, Ephb2, Ephb4, Ephb6, Epn2, Epop, Eppin, Eps8l1, Epx,
Erbb2, Ereg, Erich4, Erich6, Errfi1, Esm1, Esr2, Esrp2, Esx1, Esyt3, Evx1, Exph5, Eya1, Eya4, F2rl1, F3, F5, Fabp3, Fabp4, Faiml, Fam107a, Fam110c, Fam114a1, Fam124a, Fam135a,
Fam13a, Fam167a, Fam169b, Fam171a2, Fam171b, Fam180a, Fam184b, Fam186a, Fam229a, Fam229b, Fam241b, Fam3b, Fam81a, Fam89a, Faxc, Fbln2, Fbrsl1, Fbxo15, Fbxo24, Fbxo32, Fbxo41, Fbxw10, Fbxw18, Fbxw26, Fcamr,
Fcgbpl1, Fcgr1, Fcgr4, Fcrlb, Fermt2, Fezf1, Fezf2, Ffar1, Ffar2, Ffar3, Ffar4, Fga, Fgd1, Fgd2, Fgd4, Fgf1, Fgf10, Fgf16, Fgf20, Fgf21, Fhod3, Fibcd1, Filip1, Fjx1, Fkbp6,
Fkbp9, Flacc1, Flt3, Fn1, Fndc10, Folr1, Folr2, Foxa1, Foxb2, Foxp2, Frmd5, Frzb, Fscn2, Fstl1, Ftcd, Fut9, Fxyd6, Fzd4, Fzd8, Fzd9, G0s2, G530011O06Rik, G6pc2, Gabrb1, Gabrd,
Gabrr3, Gad1, Gad1os, Gal3st2, Galnt9, Galp, Galr1, Garin1b, Garin2, Garin3, Garin5b, Gas2, Gask1a, Gatm, Gbp2, Gbp5, Gbx1, Gcm1, Gcm2, Gcnt4, Gcsh, Gdap1, Gdap1l1, Rgs16, Gdpd1,
Gem, Gfap, Gfod1, Gfpt2, Gfra4, Ggt6, Ggta1, Ghr, Ghrh, Ghsr, Gimap3, Gimap4, Gimap5, Gja3, Gja5, Gjb1, Gjc1, Gjd3, Glb1l2, Gldc, Gldnos, Gli1, Glis1, Glt28d2, Glt6d2,
Glt8d2, Gm10406, Gm10649, Gm10684, Gm10789, Gm10804, Gm10825, Gm10857, Gm10865, Gm1110, Gm11346, Gm11978, Gm11992, Gm13003, Gm13034, Gm13271, Gm13277, Gm13278, Gm13279, Gm13285, Gm13286, Gm13287, Gm13289, Gm13290, Gm13539,
Gm14635, Gm14858, Gm15328, Gm15350, Gm15941, Gm1604b, Gm16325, Gm16336, Gm16548, Gm16702, Gm16793, Gm16894, Gm16897, Gm16982, Gm17769, Gm19299, Gm19424, Gm19990, Gm20139, Gm20740, Gm20755, Gm21586, Gm21953, Gm2a, Gm4792,
Gm4961, Gm5, Gm5082, Gm5083, Gm5086, Gm5089, Gm5091, Gm5122, Gm5134, Gm5148, Gm525, Gm53, Gm5627, Gm5779, Gm57858, Gm5878, Gm6578, Gm829, Gm8580, Gm8801, Gm8883, Gm9920, Gna14, Gnal, Gnaq,
Gnb3, Gng11, Gng12, Gnmt, Gpat2, Gpbar1, Gpihbp1, Gpnmb, Gpr132, Gpr137b, Gpr137b-ps, Gpr137c, Gpr150, Gpr152, Gpr156, Gpr160, Gpr173, Gpr25, Gpr31b, Gpr37, Gpr45, Gpr55, Gpr6, Gpr65, Gpr75,
Gpr83, Gpr84, Gprc5a, Gpt2, Gpx2-ps1, Gpx8, Gramd1b, Gramd1c, Grap, Greb1, Greb1l, Gria3, Grin2d, Grin3a, Grip2, Grm2, Grm4, Grm8, Gsg1, Gsta13, Gstk1, Gstm3, Gstm5, Gstp2, Gstt1,
Gstt3, Gsx1, Gtsf1l, Guca1a, Guca2b, Gucy1a2, Gucy1b1, Gucy2f, Gulp1, Gys2, Gzmc, Gzmf, H1f7, H2-DMb2, H2-M10.6, H2-M5, H2-Q1, H2-Q2, H2-Q6, H2-Q8, H2-T11-ps, H2-T23, H2-T3, H2-T5, H2AFB1,
H2bl1, H60b, Hamp, Hand2, Hapln3, Hc, Hcar1, Hcar2, Hck, Hcrtr2, Heatr9, Hecw2, Helt, Hephl1, Hes3, Hes7, Hesx1, Hey2, Hfe, Hhex, Hhip, Hic1, Hivep2, Hk1, Hkdc1,
Hmcn1, Hmgb1-rs17, Hmgn3, Hnf4a, Hnf4aos, Hoatz, Homer2, Homer3, Hopx, Hormad1, Hoxa3, Hoxa5, Hoxb1, Hoxb6, Hoxd10, Hoxd11, Hoxd12, Hpgds, Hpx, Hrc, Hs3st3b1, Hs6st3, Hsd17b1, Hsd17b11, Hsd17b3,
Hsf4, Hspa12a, Hspb1, Hspb7, Htr1b, Htr2a, Htr4, Htr5a, Htr5b, Htr7, Ica1, Ica1l, Icam1, Iffo2, Ifit1bl2, Ifit2, Ifitm1, Ifitm2, Ifitm6, Ifna14, Ifnl2, Ifnlr1, Ifnz, Ift22, Ift70a1,
Igdcc3, Igf2, Igfbp6, Igfbpl1, Iglon5, Il11, Il11ra3, Il12rb2, Il13, Il15, Il15ra, Il17c, Il17rb, Il17rd, Il19, Il1r2, Il1rn, Il2, Il20ra, Il23a, Il33, Il6ra, Il7, Ildr1, Inpp1,
Inppl1, Ins2, Insig1, Insr, Insrr, Insyn1, Iqcf3, Iqgap2, Iqsec1, Irag1, Irgc, Isl2, Itga2, Itga6, Itga7, Itga8, Itgax, Itgb5, Itgb8, Itih2, Itih5, Bri3, Itpr2, Jhy, Jph1,
Jup, Kank3, Katnal2, Kbtbd13, Kbtbd6, Kcna2, Kcnab1, Kcnb1, Kcnc4, Kcnd1, Kcnd2, Kcne5, Kcnh2, Kcnh5, Kcnip2, Kcnj12, Kcnj15, Kcnj8, Kcnmb4, Kcnn3, Kcnq1, Kcnv1, Kctd1, Kctd16, Kctd8,
Kdm7a, Keg1, Khdrbs2, Kif13a, Kif1a, Kif26b, Kif5c, Kirrel2, Kis2, Klc2, Klf14, Klf17, Klhl2, Klhl22, Klhl32, Klhl33, Klhl35, Klhl41, Klk1b3, Klk1b4, Klk4, Klk6, Kndc1, Kng1, Krabd3,
Krt13, Krt24, Krt77, Krt78, Krt79, Krt8, Krt80, Krtap10-10, Krtap10-20, Krtap10-22, Krtap10-24, Krtap10-31, Krtap10-33, Krtap10-34, Krtap10-4, Krtap12-1, Krtap12-20, Krtap12-21, Krtap12-23, Krtap16-1, Krtap31-2, Krtap5-1, Krtap5-2, Krtap5-20, Krtap5-3,
Krtap5-5, Krtap9-5, Ksr1, Kyat3, L1cam, L3hypdh, L3mbtl1, Lactbl1, Lag3, Lama4, Lamb1, Lamb2, Lamc2, Lancl3, Laptm4b, Larp6, Layn, Lck, Lcn10, Lcn2, Lcn4, Lcn6, Lcn8, Ldaf1, Ldhb,
Ldhd, Ldlrad4, Lefty1, Lepr, Lgals12, Lgals3, Lgi1, Lgi3, Lgmn, LHFP, Lhfpl2, Lhfpl3, Lhpp, Lhx3, Lhx5, Liat1, Lif, Lilra5, Lima1, Lingo1, Lipa, Lipg, Litaf, Lix1, Lmo1,
Lmod2, LOC547349, LOC666331, Loxl2, Lpar5, Lpin3, Lrch1, Lrfn1, Lrfn3, Lrg1, Lrif1, Lrp1b, Lrp2, Lrp2bp, Lrp4, Lrrc10, Lrrc2, Lrrc3, Lrrc43, Lrrc49, Lrrc4b, Lrrc61, Lrrc73, Lrrc9, Lta,
Ltb, Ltc4s, Luzp1, Luzp2, Lvrn, Ly6g6c, Ly6g6e, Ly86, Lyn, Lypd1, Lypd3, Lypd4, Lypd5, Lypd8, Lypd9, Lyrm7os, Lysmd2, Lyz1, Lyz2, Lyz3, Lyzl4os, Lyzl6, Fez1, M1ap, Mab21l3,
Maff, Maged1, Magi1, Magi3, Magix, Mal, Mall, Maneal, Mansc1, Map3k12, Map3k13, Map3k5, Map3k7cl, Map3k8, Map3k9, Gck, Map6d1, Mapre3, Marchf1, Marchf10, Marveld3, Matn1, Matn2, Matn3, Mbl2,
Mblac1, Mboat1, Mboat2, Mc4r, Mcam, Mcc, Mchr1, Mcoln2, Mcpt-ps1, Mctp1, Me3, Mefv, Megf10, Meikin, Meox2, Mertk, Hgf, Met, Metrnl, Mettl24, Mex3b, Mfap4, Mfap5, Mfng, Mfsd2a, Mfsd6,
Mgam, Mgarp, Mgat3, Mgat4d, Mgl2, Mgp, Mhrt, Mia2, Miat, Mical2, Micall1, Mindy4, Miox, Mir100hg, Mir101a, Mir10a, MIR1196, Mir1199, Mir124a-1hg, Mir124a-3, Mir125a, Mir129-1, Mir129-2, Mir138-2, Mir147,
Mir190b, Mir192, Mir1936, Mir1946a, Mir1948, Mir1963, Mir1969, Mir196a-1, Mir1983, Mir199a-2, Mir1a-1, Mir205, Mir34b, Mir34c, Mir365-2, Mir375, Mir431, Mir499, Mir5101, MIR5109, Mir574, Mir582, Mir592, Mir671, Mir675,
Mir705, Mir804, Mir99b, Mirlet7e, Mkx, Mlf1, Mllt6, Mmp10, Mmp17, Mmp19, Mmp21, Mmp25, Mmp27, Mmp9, Mob3b, Mos, Mog, Mogat1, Mogat2, Morrbid, Mpp3, Mpv17l, Mpzl2, Mras, Mrgpre,
Mrgprg, Mro, Mroh2b, Mroh7, Ms4a1, Ms4a10, Ms4a20, Ms4a4d, Ms4a6c, Ms4a6d, Msc, Msgn1, Msh4, Msmb, Pip, Msra, Msrb2, Mt3, Mag, Mtcl3, Mtmr7, Mtnr1b, Mtus1, Mxra7, Myadm, Myadml2,
Mybpc2, Mycbpap, Myh10, Myh11, Myh3, Myh6, Myh7b, Myl7, Myl9, Mylip, Mylk4, Mymk, Mymx, Myo1b, Myo1e, Myo3a, Myo3b, Myo5a, Myo5c, Myo7b, Myocos, Myom1, Myom3, Myoz3, Myt1,
Myzap, Mzb1, N28178, N4bp2l1, Nags, Naip6, Nanog, Nanos2, Nat8, Nat8f6, Nat8f7, Nat8l, Nav1, Ncald, Nccrp1, Nceh1, Ncoa1, Ndnf, Ndufb11b, Nebl, Necab1, Nectin4, Nefm, Neu4, Neurl1a,
Neurl2, Neurod4, Neurog2, Neurog3, Nexn, Nfkbid, Nfyc, Ngf, Ngp, Nhlrc1, Nhs, Nhsl1, Nhsl2, Nid1, Nid2, Ninj2, Nipal4, Nkain3, Nkapl, Nkd2, Nkx2-9, Nlgn2, Nlrp3, Nmbr, Nmnat2,
Nmrk2, Nmu, Nnmt, Nos2, Nostrin, Notum, Nova2, Npas2, Npas4, Npbwr1, Nphp3, Nphs1os, Nphs2, Npm3-ps1, Npnt, Npsr1, Npy, Npy1r, Npy5r, Nr1d1, Nr1h5, Nr1i2, Nr2f1, Nr2f1os, Nrcam,
Nrg2, Nrg4, Nrip2, Nrip3, Nrp1, Nrp2, Nrsn2, Nrxn2, Nsd1, Nt5c3b, Nt5e, Ntf5, Ntn4, Ntsr1, Ntsr2, Nuggc, Nwd1, Nxph1, Nxph2, Nxph3, Oas1e, Oas1f, Obp2b, Oca2, Ocln,
Ocm, Odad1, Odaph, Olfm2, OLFR43, Olig3, Onecut2, Ophn1, Opn1mw, Opn4, Oprk1, Oprl1, Or10a3, Or10ac1, Or10ad1, Or10ad1c, Or10ak8, Or10g1, Or10g3, Or10g3b, Or10h1, Or10h28, Or10h5, Or10k2, Or10p22,
Or10q3, Or10v5, Or10v9, Or11l3, Or12j2, Or13a27, Or13c7b, Or13c7c, Or13c7d, Or13j1, Or13l2, Or13p4, Or1ab2, Or1f12, Or2aa1, Or2ab1, Or2ag1, Or2ag2, Or2ak4, Or2ak5, Or2at4, Or2b11, Or2b2, Or2b2b, Or2c1,
Or2d3, Or2d3b, Or2d4, Or2h1, Or2h1b, Or2h2, Or2j6, Or2t1, Or2t26, Or2t43, Or2t45, Or2t47, Or2t49, Or2v2, Or2w25, Or2w3, Or2w3b, Or2w4, Or2w6, Or2y10, Or2y12, Or2y1f, Or2y1g, Or2y6, Or2z9,
Or3a10, Or3a1b, Or3a1d, Or4d1, Or4d11, Or4d2, Or51a10, Or51a8, Or51af1, Or51d1, Or51e1, Or51k2, Or51l14, Or51r1, Or51s1, Or52a24, Or52a5, Or52a5b, Or52b3, Or52b4, Or52h2, Or52r1, Or52s19, Or52s6, Or5af1,
Or5af2, Or5c1, Or6ae1, Or6b2b, Or6e1, Or6f2, Or6s1, Or7c19, Or8s5, Or9a2, Or9e1, Or9s13, Or9s14, Or9s15, Or9s27, Osbp2, Osbpl6, Osgin1, Otof, Otop2, Oxr1, P2ry1, P2ry2, Pabpc1l, Pabpn1l,
Pacrg, Pacsin1, Pak3, Pald1, Pamr1, Pantr1, Panx3, Papolb, Papss2, Paqr5, Parm1, Pcdh12, Pcdhga1, Pcdhga2, Pclaf, Pcolce, Pcolce2, Pde10a, Pde11a, Pde4a, Pde6c, Pde7b, Pde8b, Pdgfc, Pdk4,
Pdzd4, Pdzd9, Pdzk1ip1, Pea15a, Pecam1, Peg10, Peg13, Penk, Perp, Pfkfb3, Pgap1, Pglyrp1, Pglyrp2, Pglyrp4, Pgm5, Pgpep1l, Phactr2, Phf11a, Phf11d, Phf19, Phldb1, Phox2a, Phyhip, Pik3r5, Pik3r6,
Pilra, Pilrb2, Piwil2, Pkd2l1, Pkdrej, Pak1, Pla2g10, Pla2g12b, Pla2g1b, Pla2g3, Plaat5, Plagl1, Plaur, Plce1, Plcg1, Plcl1, Plcxd3, Pld1, Pld2, Pld6, Plekha6, Plekhg1, Plekhh2, Plet1, Plpp7,
Pls1, Pls3, Plscr4, Plut, Plxdc2, Plxna2, Plxna4, Pnck, Pnma8a, Pnmt, Poglut3, Rbp7, Pon1, Popdc3, Pou1f1, Pou2f2, Pou4f2, Pou4f3, Pou5f1, Ppara, Pparg, Ppef2, Ppil3, Ppl, Ppm1e,
Ppm1j, Ppm1k, Ppm1n, Ppp1r14bl, Ppp1r16b, Ppp1r1a, Ppp1r36, Ppp1r3c, Ppp1r42, Ppp3cc, Ppp3r2, Prdm5, Prelid3a, Prg4, Prickle2, Prickle3, Prkag2, Prkag3, Prkar1b, Prkar2a, Prkcd, Prkch, Prkcz, Prkd1, Prkn,
Prlhr, Prm2, Prm3, Proc, Prodh, Prokr2, Prom1, Proser2, Prr33, Prrg4, Prrt1, Prrt3, Prrx1, Prss23, Prss27, Try4, Prss33, Prss35, Prss41, Prss45, Prss46, Prss48, Prss50, Prss8, Prune2,
Psapl1, Psors1c2, Pstpip1, Pstpip2, Ptafr, Ptf1a, Ptges, Ptgis, Pth2r, Pthlh, Ptpn22, Ptprh, Ptprj, Ptprz1, Ptx4, Pvalb, Qrich2, R3hdml, Rab31, Rab33a, Rab38, Rab39a, Rab39b, Rab3d, Rab40b,
Rab9b, Rac3, Radil, Raet1a, Raet1d, Rag1, Rai14, Ralgps2, Ramp3, Rap1gap, Rapgef3, Raph1, Rapsn, Rarb, Rarg, Rarres2, Rasd1, Rasgef1a, Rasl10a, Rasl10b, Rassf10, Rassf6, Rbbp8, Rbms1, Rbp1,
Rbpjl, Rbpms, Rd3, Rdh16, Rdh18-ps, Rdh19, Rdh9, Rec114, Reck, Rep15, Repin1, Rfpl4, Rfx4, Rfx6, Rgl1, Rgl3, Rgmb, Rgs12, Rgs19, Rgs2, Rgs20, Rgs22, Rgs6, Rgs8, Rhbdf1,
Rhbdl2, Rhbdl3, Rhcg, Rhob, Rhobtb3, Rhoj, Rhoq, Rhov, Ric3, Rims1, Ripor3, Ripply2, Rnase1, Rnase9, Rnf180, Rnf182, Rnf222, Rnf223, Rnf7, Robo3, Robo4, Rorb, Rp1, Rph3al, Rpl10a,
Rpl3l, Rps23rg1, Rps4l, Rragb, Rragd, Rrs1, Rsph4a, Rspo2, Rspo3, Rspo4, Rtl5, Rtn1, Rtp3, Runx1t1, Rusc2, Ryr2, S100a16, S100a2, S100a6, Saa4, Sack1c, Sacs, Saxo1, Saxo4, Sds,
Sbk2, Sbk3, Scamp1, Scarf1, Scart1, Scd3, Scly, Scn4a, Scn4b, Scnn1g, Scpep1os, Scrn1, Sctr, Sdc2, Sec14l4, Sec14l5, Sell, Sema3c, Sema3e, Semp2l2b, Serpinb1b, Serpinb1c, Serpinb6c, Serpine2, Serping1,
Serpinh1, Sesn3, Sfmbt1, Sfn, Sfrp1, Sfrp4, Sfta2, Sgce, Sgpp1, Sgpp2, Sh2d3c, Sh2d4a, Sh2d4b, Sh3pxd2a, Sh3rf2, Sh3tc2, Shc4, Shf, Shfl, Shh, Shisa5, Shisa9, Shisal2b, Shroom2, Shtn1,
Siglece, Sil1, Sim1, Sit1, Six4, Six6, Sla2, Slc12a7, Slc12a8, Slc13a5, Slc14a1, Slc15a1, Slc15a2, Slc15a3, Slc16a12, Slc16a14, Slc16a3, Slc16a8, Slc17a2, Slc17a4, Slc17a8, Slc18a2, Slc18b1, Slc19a3, Slc1a2,
Slc1a3, Slc1a4, Slc22a13b, Slc22a2, Slc22a21, Slc22a22, Slc22a3, Slc22a4, Slc22a7, Slc23a4, Slc24a4, Gda, Slc25a18, Slc26a4, Slc28a3, Slc29a4, Slc2a2, Slc2a3, Slc35d3, Slc35e4, Slc35f2, Slc36a1os, Slc36a2, Slc36a3, Slc36a4,
Slc37a2, Slc38a8, Slc45a2, Slc46a1, Slc46a2, Slc4a5, Slc4a8, Slc51b, Slc5a2, Slc60a2-ps2, Slc67a1, Slc6a13, Slc6a20a, Slc6a3, Slc6a6, Slc7a3, Slc8a3, Slc8b1, Slc9a2, Slc9a4, Slc9a7, Slco5a1, Slfn3, Slfn5os, Slfn8,
Slfnl1, Slitrk3, Sln, Smad1, Smad9, Smarca5, Smco1, Smco2, Smim38, Smim43, Smim48, Smkr1-ps, Smoc2, Smox, Smpdl3b, Snai2, Sncg, Snora64, Snora68, Snord37, Snph, Sntb1, Sntg1, Snx10, Snx24,
Snx31, Snx33, Soat1, Sorcs2, Sost, Sowahd, Sox11, Sox12, Sox18, Sox1ot, Sox7, Sp7, Sp9, Spaca6, Spaca7, Spaca7b, Spag11b, Spag16, Spag6, Spata22, Spata2l, Spata3, Spata31d1a, Spata32, Spata4,
Spata45, Spatc1l, Spdya, Spesp1, Sphk1, Spin4, Spink7, Spint1, Spint3, Spint4, Spire2, Spmap2, Spmap2l, Spmip2, Spmip7, Spmip9, Spns3, Spon1, Spp2, Sppl2c, Spsb1, Sptssb, Spz1, Sqor, Ssh1,
St6gal1, St8sia1, St8sia3, Stat4, Stau2, Stbd1, Steap1, Steap2, Stk10, Stk26, Stk32b, Stmn3, Stoml3, Ston2, Stpg3, Stra6l, Stx1b, Stxbp5l, Sult2b1, Sun3, Susd3, Svop, Svs6, Sybu, Syce1,
Syce3, Sycp1, Syde1, Syn1, Syn3, Sync, Syne1, Syngr3, Synpo, Sypl2, Syt14, Syt15, Syt4, Taar5, Taar6, Taar8a, Tac1, Taco1, Tacr2, Tacstd2, Tanc1, Tanc2, Tas1r1, Tas1r2, Tbc1d14,
Tbc1d19, Tbc1d9, Tbx19, Tbx2, Tc2n, Tcaf1, Tcaf3, Tcea3, Tcf23, Tcf7l1, Tcl1, Tcn2, Tdo2, Tdrd5, Tecta, Teddm1a, Teddm1b, Tek, Tekt1, Tekt2, Tekt5, Tert, Tescl, Teshl, Tex12,
Tex15, Tex24, Tfap2a, Tfcp2l1, Tfpi2, Tgfbr3, Tgm3, Tgm5, Thap3, Thbs2, Thbs4, Them5, Them7, Themis2, Thnsl2, Thrsp, Thsd7b, Tiam2, Tifa, Tigd4, Tigit, Timm8a2, Timp1, Timp4, Tjp2,
Tktl1, Tlcd3a, Tldc2, Tll1, Tll2, Tlx1, Tm4sf20, Tmbim1, Tmco2, Tmco5a, Tmed6, Tmed8, Tmeff2, Tmem109, Tmem114, Tmem130, Tmem150a, Tmem150b, Tmem154, Tmem158, Tmem17, Tmem171, Tmem174, Tmem179, Tmem182,
Tmem218, Tmem229b, Tmem239, Tmem255a, Tmem255b, Tmem35a, Tmem37, Tmem39a, Tmem41a, Tmem52, Tmem63a, Tmem65, Tmem74b, Tmem82, Tmem91, Tmie, Tmod2, Tmprss5, Tmsb4x, Tmt1a2, Tmt1a3, Tmtc1, Tnfaip8l3, Tnfrsf17, Tnfrsf18,
Tnfrsf19, Tnfrsf22, Tnfsf18, Tnfsf4, Tnik, Tnip1, Tnn, Tnnc2, Tnni2, Tnni3, Tnnt1, Tnp1, Tomm20l, Top6bl, Topaz1, Tox, Tpd52l1, Tpm3, Tppp, Tppp3, Trarg1, Trerf1, Trh, Trhr2, Trim36,
Trim40, Trim47, Trim52, Trim6, Trim60, Trim61, Trim66, Trim9, Trip6, Tro, Trp73, Trpa1, Trpc6, Trpd52l3, Trpm2, Trpm6, Trpv3, Trpv5, Tsc22d3, Tsix, Tspan12, Tspan13, Tspan5, Tspan7, Tssk3,
Ttbk1, Ttc12, Ttc32, Ttc39c, Ttc8, Ttl, Ttll7, Ttll8, Tubb4a, Tube1, Tuft1, Twist2, Txndc16, Uaca, Ubqln5, Ubtd2, Ucn2, Ucn3, Ugp2, Ugt1a2, Unc5c, Unc93a, Unc93b1, Upk1b, Upk3b,
Urad, Usp50, Vangl1, Vash1, Vax1, Vim, Vipr2, Vmn2r29, Vpreb1b, Vpreb3, Vsig10, Vsig2, Vstm2a, Vsx1, Vtcn1, Vtn, Vwc2l, Vxn, Wbp2nl, Wbscr25, Wee2, Wfdc12, Wfdc17, Wfdc5, Wls,
Wnt10a, Wnt11, Wnt16, Wnt2, Wnt8b, Wnt9b, Wt1, Xkr4, Xkrx, Xlr3a, Yap1, Yipf6, Zbed3, Zbtb10, Zbtb16, Zbtb8b, Zc3h12a, Zc3h12b, Zcwpw1, Zdhhc1, Zdhhc11, Zdhhc2, Zdhhc22, Zfhx4, Zfp105,
Zfp109, Zfp11, Zfp133-ps, Zfp14, Zfp184, Zfp286, Zfp296, Zfp366, Zfp459, Zfp518a, Zfp521, Zfp541, Zfp572, Zfp579, Zfp580, Zfp599, Zfp647, Zfp688, Zfp707, Zfp710, Zfp781a, Zfp791, Zfp804b, Zfp811, Zfp839,
Zfp862-ps, Zfp870, Zfp9, Zfp92, Zfp941, Zfp960, Zfp964, Zfpm2, Zhx2, Zic2, Zim1, Zp3, Zp3r, Zscan22, Zswim5, Zyx
